11-beta-hydroxysteroid dehydrogenase (NADP+) activity (GO:0070524)
Homo sapiens, miEAA, GO Annotations indirect mature

microRNAs (2):
- hsa-miR-26b-5p
- hsa-miR-335-5p
